# Asthma

Organism: Homo sapiens
Source: Human Protein Atlas

Genes (12):
NPSR1, ADAM33, PLA2G7, DPP10, CHI3L1, TBX21, CDHR3, DENND1B, MUC7, IRAK3, ORMDL3, PTGDR
